Organism: Homo sapiens
Source: Enrichr library Rare Diseases AutoRIF Gene Lists
Set type: genes associated with a disease
Resource: https://amp.pharm.mssm.edu/geneshot/

Genes (106):
- ABCG2 (ATP binding cassette subfamily G member 2 (JR blood group))
- ABL1 (ABL proto-oncogene 1, non-receptor tyrosine kinase)
- ABO (ABO, alpha 1-3-N-acetylgalactosaminyltransferase and alpha 1-3-galactosyltransferase)
- ARHGEF1 (Rho guanine nucleotide exchange factor 1)
- ASXL1 (ASXL transcriptional regulator 1)
- BAD (BCL2 associated agonist of cell death)
- BAX (BCL2 associated X, apoptosis regulator)
- BCL2 (BCL2 apoptosis regulator)
- BCL2L1 (BCL2 like 1)
- BCR (BCR activator of RhoGEF and GTPase)
- C3 (complement C3)
- CA2 (carbonic anhydrase 2)
- CASP3 (caspase 3)
- CASP8 (caspase 8)
- CBFB (core-binding factor subunit beta)
- CBL (Cbl proto-oncogene)
- CD14 (CD14 molecule)
- CD19 (CD19 molecule)
- CD2 (CD2 molecule)
- CD33 (CD33 molecule)
- CD34 (CD34 molecule)
- CD36 (CD36 molecule (CD36 blood group))
- CD38 (CD38 molecule)
- CD4 (CD4 molecule)
- CD44 (CD44 molecule (IN blood group))
- CD5 (CD5 molecule)
- CD7 (CD7 molecule)
- CD80 (CD80 molecule)
- CD86 (CD86 molecule)
- CDKN1A (cyclin dependent kinase inhibitor 1A)
- CDKN1B (cyclin dependent kinase inhibitor 1B)
- CEBPA (CCAAT enhancer binding protein alpha)
- CR1 (complement C3b/C4b receptor 1 (Knops blood group))
- CSF3R (colony stimulating factor 3 receptor)
- CXCR4 (C-X-C motif chemokine receptor 4)
- DNMT3A (DNA methyltransferase 3 alpha)
- EFS (embryonal Fyn-associated substrate)
- EPO (erythropoietin)
- ERG (ETS transcription factor ERG)
- ETV6 (ETS variant transcription factor 6)
- F3 (coagulation factor III, tissue factor)
- FAS (Fas cell surface death receptor)
- FGFR1 (fibroblast growth factor receptor 1)
- FLT3 (fms related receptor tyrosine kinase 3)
- FOS (Fos proto-oncogene, AP-1 transcription factor subunit)
- GAL (galanin and GMAP prepropeptide)
- GALE (UDP-galactose-4-epimerase)
- GAN (gigaxonin)
- GATA1 (GATA binding protein 1)
- GATA2 (GATA binding protein 2)
- GSTP1 (glutathione S-transferase pi 1)
- HLA-A (major histocompatibility complex, class I, A)
- HOXA9 (homeobox A9)
- ICAM1 (intercellular adhesion molecule 1)
- IDH1 (isocitrate dehydrogenase (NADP(+)) 1)
- IDH2 (isocitrate dehydrogenase (NADP(+)) 2)
- IGF1R (insulin like growth factor 1 receptor)
- IL10 (interleukin 10)
- INS (insulin)
- JAK2 (Janus kinase 2)
- KIT (KIT proto-oncogene, receptor tyrosine kinase)
- KRAS (KRas proto-oncogene, GTPase)
- LYN (LYN proto-oncogene, Src family tyrosine kinase)
- MCL1 (MCL1 apoptosis regulator, BCL2 family member)
- MDM2 (MDM2 proto-oncogene)
- MEIS1 (Meis homeobox 1)
- MMUT (methylmalonyl-CoA mutase)
- MPL (MPL proto-oncogene, thrombopoietin receptor)
- MPO (myeloperoxidase)
- MTOR (mechanistic target of rapamycin kinase)
- MYB (MYB proto-oncogene, transcription factor)
- MYC (MYC proto-oncogene, bHLH transcription factor)
- MYH11 (myosin heavy chain 11)
- NF1 (neurofibromin 1)
- NPM1 (nucleophosmin 1)
- NRAS (NRAS proto-oncogene, GTPase)
- NRM (nurim)
- NUP98 (nucleoporin 98 and 96 precursor)
- PDGFRB (platelet derived growth factor receptor beta)
- PGP (phosphoglycolate phosphatase)
- PLAUR (plasminogen activator, urokinase receptor)
- PML (PML nuclear body scaffold)
- PTPN11 (protein tyrosine phosphatase non-receptor type 11)
- PTPN6 (protein tyrosine phosphatase non-receptor type 6)
- RARA (retinoic acid receptor alpha)
- REN (renin)
- RUNX1 (RUNX family transcription factor 1)
- RUNX1T1 (RUNX1 partner transcriptional co-repressor 1)
- SCT (secretin)
- SRC (SRC proto-oncogene, non-receptor tyrosine kinase)
- STAM (signal transducing adaptor molecule)
- STAT3 (signal transducer and activator of transcription 3)
- SUMO1 (small ubiquitin like modifier 1)
- SYK (spleen associated tyrosine kinase)
- TAL1 (TAL bHLH transcription factor 1, erythroid differentiation factor)
- TERT (telomerase reverse transcriptase)
- TET2 (tet methylcytosine dioxygenase 2)
- TF (transferrin)
- TG (thyroglobulin)
- TNF (tumor necrosis factor)
- TOP2A (DNA topoisomerase II alpha)
- TP53 (tumor protein p53)
- TTPA (alpha tocopherol transfer protein)
- VDR (vitamin D receptor)
- WT1 (WT1 transcription factor)
- ZMYM2 (zinc finger MYM-type containing 2)

Gene set: Acute myeloblastic leukemia type 1
